GO term: cytosolic large ribosomal subunit assembly
Species: Saccharomyces cerevisiae S288C
Database: Gene Ontology annotations
Description: The aggregation, arrangement and bonding together of a set of components to form a cytosolic large ribosomal subunit.
Identifier: GO:0180023
Parent terms: is a ribosomal large subunit assembly; part of cytosolic ribosome assembly
Aspect: biological process
Evidence codes: IEA electronic annotation; IMP mutant phenotype

Genes annotated directly (4):
- RPL15A (60S ribosomal protein eL15 RPL15A): involved in, IMP PMID:37865285; IEA
- RPL15B (60S ribosomal protein eL15 RPL15B): involved in, IMP PMID:37865285; IEA
- RPL36A (60S ribosomal protein eL36 RPL36A): involved in, IMP PMID:37865285; IEA
- RPL36B (60S ribosomal protein eL36 RPL36B): involved in, IMP PMID:37865285; IEA
